Cholinesterase (BCHE)
Therapeutic Target Database, successful target

Gene: BCHE
Synonyms: Pseudocholinesterase; Choline esterase II; CHE1; Butyrylcholine esterase; Acylcholine acylhydrolase
Class: Type-B carboxylesterase/lipase
EC number: EC 3.1.1.8
Function: Esterase with broad substrate specificity. Contributes to the inactivation of the neurotransmitter acetylcholine. Can degrade neurotoxic organophosphate esters.

Drugs by highest clinical status
Approved: Hexafluronium bromide (inhibitor); MEPTAZINOL (inhibitor)
Phase 3: Eptastigmine (inhibitor); (-)-Phenserine (inhibitor)
Phase 1: Plasma derived human butyrylcholinesterase (modulator); Protexia (modulator); JES-9501 (modulator); RVT-103+RVT-104 (inhibitor)
Patented: Di-substituted piperidine derivative 3 (inhibitor); Di-substituted piperidine derivative 1 (inhibitor); Oxime derivative 1 (reactivator); Quinazoline alkaloid derivative 1 (inhibitor); Egonol compound 1 (inhibitor); PMID29757691-Compound-8b (inhibitor); PMID29757691-Compound-8d (inhibitor); Tacrine heterodimer derivative 1 (inhibitor); PMID29757691-Compound-2a (inhibitor); Indoline derivative 1 (inhibitor); Di-substituted piperidine derivative 2 (inhibitor); Isochroman-4-ketone derivative 1 (inhibitor); PMID29757691-Compound-8a (inhibitor); PMID29757691-Compound-8c (inhibitor); PMID29757691-Compound-7 (inhibitor); PMID29757691-Compound-2a-i (inhibitor); PMID29757691-Compound-10 (inhibitor); Decyle nelycorine dibromo salt derivative 1 (inhibitor); Tetra-hydro-isoquinoline derivative 3 (inhibitor); Tetra-hydro-isoquinoline derivative 1 (inhibitor); Tetra-hydro-isoquinoline derivative 2 (inhibitor); Tetra-hydro-isoquinoline derivative 4 (inhibitor)
Investigative: Anthracen-10-yl(10H-phenothiazin-10-yl)methanone (inhibitor); Isopropyl 10H-phenothiazine-10-carboxylate (inhibitor); (-)-DEBROMOFLUSTRAMINE B (inhibitor); N-(Adamant-1-yl)-1'H-phenothiazine-1'-carboxamide (inhibitor); N,N-Diisopropyl-1'H-phenothiazine-1'-carboxamide (inhibitor); 4-methoxyphenyl 10H-phenothiazine-10-carboxylate (inhibitor); (10H-phenothiazin-10-yl)(p-tolyl)methanone (inhibitor); Isosorbide-2-(butylcarbamate)-5-mononitrate (inhibitor); (4-bromophenyl)(10H-phenothiazin-10-yl)methanone (inhibitor); 3-[10-(benzylmethylamino)decyloxy]xanthen-9-one (inhibitor); Isosorbide-2-benzylcarbamate-5-nicotinate (inhibitor); Cyclosal-d4TMP (inhibitor); ETHYL HYDROGEN DIETHYLAMIDOPHOSPHATE (inhibitor); N-Cyclopentyl-1'H-phenothiazine-1'-carboxamide (inhibitor); 2-biphenyl-4-yl-1-phenothiazin-10-yl-ethanone (inhibitor); 4-chlorophenyl 10H-phenothiazine-10-carboxylate (inhibitor); Isosorbide-2-benzylcarbamate-5-pentanoate (inhibitor); Isosorbide-2-benzylcarbamate-5-propionate (inhibitor); DEMETHYLDEBROMOFLUSTRAMINE B (inhibitor); 3-chlorophenyl 10H-phenothiazine-10-carboxylate (inhibitor); 2-methoxyphenyl 10H-phenothiazine-10-carboxylate (inhibitor); 3-[11-(benzylmethylamino)undecyloxy]xanthen-9-one (inhibitor); Isosorbide-2-(cyclohexylcarbamate)-5-mononitrate (inhibitor); (10H-phenothiazin-10-yl)(m-tolyl)methanone (inhibitor); 2-Methyl-beta-carboline-2-ium iodide (inhibitor); Isosorbide-di-(butylcarbamate) (inhibitor); Isosorbide-2-benzylcarbamate-5-acetate (inhibitor); Recombinant human butyrylcholinesterase (modulator); 4-[4-(benzyloxy)piperidino]butyl-3-fluorobenzoate (inhibitor); N,N'-(1',4'-butylene)-bis-(-)-nor-MEP (inhibitor); Diethylphosphono Group (inhibitor); 1-(10H-phenothiazin-10-yl)-3-phenylbutan-1-one (inhibitor); Methyl 10H-phenothiazine-10-carboxylate (inhibitor); Ethyl Dihydrogen Phosphate (inhibitor); 9-[5-(beta-Carboline-9-yl)pentyl]-beta-carboline (inhibitor); Isosorbide-2-benzylcarbamate-5-triflate (inhibitor); M-tolyl 10H-phenothiazine-10-carboxylate (inhibitor); Butyrylthiocholine (inhibitor); N-Cyclobutyl-1'H-phenothiazine-1'-carboxamide (inhibitor); Cyclopentyl 10H-phenothiazine-10-carboxylate (inhibitor); N-Benzyl-1'H-phenothiazine-1'-carboxamide (inhibitor); (1S)-MENTHYL HEXYL PHOSPHONATE GROUP (inhibitor); (10H-phenothiazin-10-yl)(o-tolyl)methanone (inhibitor); N-Cyclohexyl-1'H-phenothiazine-1'-carboxamide (inhibitor); Morpholino(1'H-phenothiazin-1'-yl)methanone (inhibitor); (1'H-Phenothiazin-1'-yl)(piperidin-1-yl)methanone (inhibitor); Isosorbide-2-benzylcarbamate-5-isonicotinate (inhibitor); 1,2-di(10H-phenothiazin-10-yl)ethane-1,2-dione (inhibitor); 3-[9-(benzylmethylamino)nonyloxy]xanthen-9-one (inhibitor); N,N-Dipropyl-1'H-phenothiazine-1'-carboxamide (inhibitor); N,N-Dimethyl-1'H-phenothiazine-1'-carboxamide (inhibitor); Naphthalen-1-yl(10H-phenothiazin-10-yl)methanone (inhibitor); N-Phenyl-1'H-phenothiazine-1'-carboxamide (inhibitor); N-tert-Butyl-1'H-phenothiazine-1'-carboxamide (inhibitor); N-p-Tolyl-1'H-phenothiazine-1'-carboxamide (inhibitor); 3-isopr-sal-cyclosal-d4TMP (inhibitor); Bis-cyclosal-d4TMP (inhibitor); Isosorbide-2-benzylcarbamate-5-(o-toluate) (inhibitor); Isosorbide-di-(propylcarbamate) (inhibitor); 3-sal-cyclosal-d4TMP (inhibitor)
Investigative: (1R)-MENTHYL HEXYL PHOSPHONATE GROUP (inhibitor); 4-[4-(benzyloxy)piperidino]butyl-4-chlorobenzoate (inhibitor); 1-(10H-phenothiazin-10-yl)-2-phenylpropan-1-one (inhibitor); AS-1397 (inhibitor); 3-methoxyphenyl 10H-phenothiazine-10-carboxylate (inhibitor); Naphthalen-1-yl 10H-phenothiazine-10-carboxylate (inhibitor); Isosorbide-2-(benzylcarbamate)-5-mononitrate (inhibitor); 1-(10H-phenothiazin-10-yl)-2-phenylethanone (inhibitor); Isosorbide-2-(ethylcarbamate)-5-mononitrate (inhibitor); (3-bromophenyl)(10H-phenothiazin-10-yl)methanone (inhibitor); N-Isopropyl-1'H-phenothiazine-1'-carboxamide (inhibitor); N,N-Diethyl-1'H-phenothiazine-1'-carboxamide (inhibitor); N,N'-(1',3'-propylene)-bis-(-)-nor-MEP (inhibitor); 4-[4-(benzyloxy)piperidino]butyl benzoate (inhibitor); (10H-phenothiazin-10-yl)(phenyl)methanone (inhibitor); Isosorbide-2-(benzylcarbamate)-5-benzoate (inhibitor); Non-PEGylated butyrylcholinesterase (modulator); Naphthalen-2-yl(10H-phenothiazin-10-yl)methanone (inhibitor); MF-8623 (inhibitor); VAGANINE D (inhibitor); 1-(10H-phenothiazin-10-yl)-2-phenylbutan-1-one (inhibitor); NOSTOCARBOLINE (inhibitor); 3-[12-(benzylmethylamino)dodecyloxy]xanthen-9-one (inhibitor); 1-methyl-3-(phenylcarbamoyloxy)pyridinium bromide (inhibitor); 1-(10H-phenothiazin-10-yl)-3-phenylpropan-1-one (inhibitor); 5-methyl-cyclosal-d4TMP (inhibitor); P-tolyl 10H-phenothiazine-10-carboxylate (inhibitor); Naphthalen-2-yl 10H-phenothiazine-10-carboxylate (inhibitor); N-Neopentyl-1'H-phenothiazine-1'-carboxamide (inhibitor); 9-(3-IODOBENZYLAMINO)-1,2,3,4-TETRAHYDROACRIDINE (inhibitor); 9-N-Phenylmethylamino-Tacrine (inhibitor); 4-[4-(benzyloxy)piperidino]butyl-3-chlorobenzoate (inhibitor); Tert-butyl 10H-phenothiazine-10-carboxylate (inhibitor); Butanoic Acid (inhibitor); O-tolyl 10H-phenothiazine-10-carboxylate (inhibitor); (-)-Phenethylcymserine (inhibitor); (4-nitrophenyl)(10H-phenothiazin-10-yl)methanone (inhibitor); Phenyl 10H-phenothiazine-10-carboxylate (inhibitor); Butyl 10H-phenothiazine-10-carboxylate (inhibitor); NP-0336 (inhibitor); Isosorbide-2-benzyl carbamate (inhibitor); 4-[4-(benzyloxy)piperidino]butyl-4-fluorobenzoate (inhibitor); Isosorbide-2-(propylcarbamate)-5-mononitrate (inhibitor); 3-phenyl-cyclosal-d4TMP (inhibitor); N,N'-(1',2'-ethylene)-bis-(-)-nor-MEP (inhibitor); N-o-Tolyl-1'H-phenothiazine-1'-carboxamide (inhibitor); 4-[4-(benzyloxy)piperidino]butyl-4-nitrobenzoate (inhibitor); 9-[9-(beta-Carboline-9-yl)nonyl]-beta-carboline (inhibitor); Isosorbide-2-(butylcarbamate)-5-benzoate (inhibitor); Dodecanesulfonate ion (inhibitor); 1-(10H-phenothiazin-10-yl)-4-phenylbutan-1-one (inhibitor); 1,4-Di(berberine-9-O-yl)ethane dibromide (inhibitor); 6-methoxy-1,2-dimethyl-9H-beta-carbolin-2-ium (inhibitor); 9-O-[3-(Phenylamino)propyl]-berberine bromide (inhibitor); Isosorbide-di-(benzylcarbamate) (inhibitor); 9-O-[2-(Phenylol-1-yloxy)ethyl]berberine bromide (inhibitor); 3-[4-(benzylmethylamino)butoxy]xanthen-9-one (inhibitor); (24S)-ethylcholesta-7,9(11),22(E)-triene-3b-ol (inhibitor); MEMOQUIN (inhibitor); 3-(dimethylamino)phenyl phenylcarbamate (inhibitor)
Investigative: Isosorbide-2-benzylcarbamate-5-cyclopentanoate (inhibitor); 9-O-[4-(Phenylol-1-yloxy)butyl]berberine bromide (inhibitor); 1,2-indanedione (inhibitor); 2-Propyl-beta-carboline-2-ium iodide (inhibitor); N,N'-(1',11'-undecydene)-bis-(-)-nor-MEP (inhibitor); 6-hydroxy-2-methyl-9H-beta-carbolin-2-ium (inhibitor); 9-O-[3-(2-Pyridinoxyl)butyl]-berberine bromide (inhibitor); 9-O-[2-(Phenylol-1-yloxy)hexyl]berberine bromide (inhibitor); 3-(2-Diethylamino-propionamino)-rutaecarpine (inhibitor); (-)-Tolserine (inhibitor); CHF-2819 (inhibitor); Isosorbide-2-(methylcarbamate)-5-mononitrate (inhibitor); 1,2-bis(2,3-fluorophenyl)ethane-1,2-dione (inhibitor); N,N'-(1',9'-nonylene)-bis-(-)-nor-MEP (inhibitor); N-n-pentyl-7-methoxytacrine hydrochloride (inhibitor); ACENAPHTHOQUINONE (inhibitor); 1-(3,4-dichlorobenzyl)-1H-indole-2,3-dione (inhibitor); 3-(2-Diethylamino-acetamino)-rutaecarpine (inhibitor); 1,11-bis(pyridinium)-undecane dibromide (inhibitor); 6-hydroxy-1,2-dimethyl-9H-beta-carbolin-2-ium (inhibitor); (RS)-tacrine(10)-hupyridone (inhibitor); 3-[7-(benzylmethylamino)-heptyloxy]xanthen-9-one (inhibitor); Huprine-Tacrine Heterodimer (inhibitor); Haloxysterol D (inhibitor); Iso-OMPA (inhibitor); Huprine X (inhibitor); 9-O-[5-(Phenylol-1-yloxy)pentyl]berberine bromide (inhibitor); N,N'-(1',5'-pentylene)-bis-(-)-nor-MEP (inhibitor); 3-[8-(benzylmethylamino)octyloxy]xanthen-9-one (inhibitor); N-n-heptyl-7-methoxytacrine hydrochloride (inhibitor); 3-(2-N-Piperidyl-propionamino)-rutaecarpine (inhibitor); Haloxysterol C (inhibitor); N-benzyl-2-thiomorpholinopyrimidin-4-amine (inhibitor); N,N'-(1',7'-heptylene)-bis-(-)-nor-MEP (inhibitor); N,N'-(1',12'-dodecydene)-bis-(-)-nor-MEP (inhibitor); LIPOCRINE (inhibitor); 3-(2-N-Pyrrolyl-propionamino)-rutaecarpine (inhibitor); N-Methyl-1'H-phenothiazine-1'-carboxamide (inhibitor); HALOXYSTEROL A (inhibitor); 6-hydroxy-1,2,9-trimethyl-9H-beta-carbolin-2-ium (inhibitor); N-n-nonyl-7-methoxytacrine hydrochloride (inhibitor); 3-[5-(benzylmethylamino)pentyloxy]xanthen-9-one (inhibitor); 7-Oxo-7H-dibenzo[de,g]quinoline (inhibitor); 24-ethyl-cholest-7-ene-3,5,6-triol (inhibitor); Methyl Phosphinic Acid (inhibitor); 1,2-Di(berberine-9-O-yl)ethane dibromide (inhibitor); Isosorbide-2-(methylcarbamate)-5-benzoate (inhibitor); 1,9-bis(pyridinium)-nonane dibromide (inhibitor); 3-[3-(benzylmethylamino)propoxy]xanthen-9-one (inhibitor); 3-(2-N-Pyrrolyl-acetamino)-rutaecarpine (inhibitor); 6-chlorotacrine hydrochloride (inhibitor); BENZOQUINONE (inhibitor); N,N'-(1',10'-decylene)-bis-(-)-nor-MEP (inhibitor); 2,3-dihydropyrrolo[2,1-b]quinazolin-9(1H)-imine (inhibitor); CAPROCTAMINE (inhibitor); Monoisopropyl Ester Phosphonic Acid Group (inhibitor); 4-ISOPROPYLPHENSERINE (inhibitor); Isosorbide-di-(ethylcarbamate) (inhibitor); 3-[6-(benzylmethylamino)hexyloxy]xanthen-9-one (inhibitor); N-n-hexyl-7-methoxytacrine hydrochloride (inhibitor)
Investigative: 9-O-[3-(4-Nitro-phenoxyl)butyl]-berberine bromide (inhibitor); 1,3-Di(berberine-9-O-yl)ethane dibromide (inhibitor); TOLSERINE (inhibitor); Phenanthrene-9,10-dione (inhibitor); N-n-octyl-7-methoxytacrine hydrochloride (inhibitor); Isosorbide-2-benzylcarbamate-5-cyclopropanoate (inhibitor); 24-ethylcholest-6-ene-3,5-diol (inhibitor); 9-O-[3-(Phenylol-1-yloxy)propyl]berberine bromide (inhibitor); 9-Ethyl-2-methyl-beta-carboline-2-ium iodide (inhibitor); HALOXYSTEROL B (inhibitor); XANTHOSTIGMINE (inhibitor); 6-methoxy-2-methyl-9H-beta-carbolin-2-ium (inhibitor); N,N'-(1',8'-octylene)-bis-(-)-nor-MEP (inhibitor); N,N'-(1',6-hexylene)-bis-(-)-nor-MEP (inhibitor); LAWSARITOL (inhibitor); 1,10-bis(pyridinium)-decane dibromide (inhibitor); 6-methoxy-1,9-dimethyl-9H-pyrido[3,4-b]indole (inhibitor); 9-O-[3-(4-Bromo-phenoxyl)butyl]-berberine bromide (inhibitor); N-phenethyl-2-(pyrrolidin-1-yl)pyrimidin-4-amine (inhibitor); CHLORANIL (inhibitor); NSC-23180 (inhibitor); Bis-7-tacrine (inhibitor); 3,4,5,6-Tetrachloro-[1,2]benzoquinone (inhibitor); 5,6-dinitroacenaphthoquinone (inhibitor); Beta-D-Mannose (inhibitor); 1,2-NAPHTHOQUINONE (inhibitor); 2-(N-Morpholino)-Ethanesulfonic Acid (inhibitor); Fucose (inhibitor); Alpha-D-Mannose (inhibitor)
